codeine
Homo sapiens, Probes & Drugs

Targets (7):
- OPRD1 (opioid receptor delta 1): agonist; biochemical pActivity 6.5; drug target
- MRGPRX2 (MAS related GPR family member X2): cellular pActivity 5.08
- ADRB1 (adrenoceptor beta 1): biochemical pActivity 6.05
- OPRM1 (opioid receptor mu 1): agonist; biochemical pActivity 6.5; drug target
- OPRK1 (opioid receptor kappa 1): agonist; biochemical pActivity 6.5; drug target
- PDE4D (phosphodiesterase 4D): biochemical pActivity 5.14
- PDE3A (phosphodiesterase 3A): biochemical pActivity 5.52
